Organism: Homo sapiens
Source: Harmonizome dataset Reactome Pathways 2024
Set type: pathway
Association: protein-pathway associations from curated pathways
Measurement: association by literature curation

Genes (10):
- AKT3 (AKT serine/threonine kinase 3)
- FOXO6 (forkhead box O6)
- FOXO3 (forkhead box O3)
- FOXO4 (forkhead box O4)
- CREB1 (cAMP responsive element binding protein 1)
- NR4A1 (nuclear receptor subfamily 4 group A member 1)
- AKT2 (AKT serine/threonine kinase 2)
- FOXO1 (forkhead box O1)
- AKT1 (AKT serine/threonine kinase 1)
- RPS6KB2 (ribosomal protein S6 kinase B2)

Gene list: AKT phosphorylates targets in the nucleus
Link: https://reactome.org/PathwayBrowser/#/R-HSA-198693
